Organism: Homo sapiens
Source: Harmonizome dataset HMDB Metabolites of Enzymes
Set type: metabolite
Association: protein-metabolite associations by manual literature curation
Measurement: association by literature curation

Genes (50):
- PIGC (phosphatidylinositol glycan anchor biosynthesis class C)
- PIGU (phosphatidylinositol glycan anchor biosynthesis class U)
- GLB1 (galactosidase beta 1)
- PIGM (phosphatidylinositol glycan anchor biosynthesis class M)
- CD1D (CD1d molecule)
- PLEKHA8P1 (pleckstrin homology domain containing A8 pseudogene 1)
- PIGP (phosphatidylinositol glycan anchor biosynthesis class P)
- PIGT (phosphatidylinositol glycan anchor biosynthesis class T)
- NPC2 (NPC intracellular cholesterol transporter 2)
- CD1E (CD1e molecule)
- NEU1 (neuraminidase 1)
- PIGX (phosphatidylinositol glycan anchor biosynthesis class X)
- NEU4 (neuraminidase 4)
- NEU3 (neuraminidase 3)
- B3GNT5 (UDP-GlcNAc:betaGal beta-1,3-N-acetylglucosaminyltransferase 5)
- PIGK (phosphatidylinositol glycan anchor biosynthesis class K)
- PIGN (phosphatidylinositol glycan anchor biosynthesis class N)
- ST3GAL1 (ST3 beta-galactoside alpha-2,3-sialyltransferase 1)
- PIGW (phosphatidylinositol glycan anchor biosynthesis class W)
- PIGL (phosphatidylinositol glycan anchor biosynthesis class L)
- PIGV (phosphatidylinositol glycan anchor biosynthesis class V)
- PIGH (phosphatidylinositol glycan anchor biosynthesis class H)
- CD1A (CD1a molecule)
- PIGY (phosphatidylinositol glycan anchor biosynthesis class Y)
- PIGA (phosphatidylinositol glycan anchor biosynthesis class A)
- PIGB (phosphatidylinositol glycan anchor biosynthesis class B)
- GBA2 (glucosylceramidase beta 2)
- PIGG (phosphatidylinositol glycan anchor biosynthesis class G (EMM blood group))
- B3GALT4 (beta-1,3-galactosyltransferase 4)
- B3GALT5 (beta-1,3-galactosyltransferase 5)
- CD1B (CD1b molecule)
- LCT (lactase)
- CPTP (ceramide-1-phosphate transfer protein)
- ST3GAL5 (ST3 beta-galactoside alpha-2,3-sialyltransferase 5)
- NEU2 (neuraminidase 2)
- GLTPD2 (glycolipid transfer protein domain containing 2)
- PIGO (phosphatidylinositol glycan anchor biosynthesis class O)
- ST3GAL4 (ST3 beta-galactoside alpha-2,3-sialyltransferase 4)
- GBGT1 (globoside alpha-1,3-N-acetylgalactosaminyltransferase 1 (FORS blood group))
- ST8SIA1 (ST8 alpha-N-acetyl-neuraminide alpha-2,8-sialyltransferase 1)
- PIGQ (phosphatidylinositol glycan anchor biosynthesis class Q)
- GPAA1 (glycosylphosphatidylinositol anchor attachment 1)
- CD1C (CD1c molecule)
- GM2A (ganglioside GM2 activator)
- GLTP (glycolipid transfer protein)
- PIGF (phosphatidylinositol glycan anchor biosynthesis class F)
- PIGS (phosphatidylinositol glycan anchor biosynthesis class S)
- PLEKHA8 (pleckstrin homology domain containing A8)
- LBP (lipopolysaccharide binding protein)
- PIGZ (phosphatidylinositol glycan anchor biosynthesis class Z (Gwada blood group))

Set: Ganglioside GM1 (d18:1/26:1(17Z)))
Link: http://www.hmdb.ca/metabolites/HMDB04860
